# ATMIN human tf ARCHS4 coexpression

Organism: Homo sapiens
Source: Enrichr library ARCHS4 TFs Coexp
Set type: genes whose expression correlates most with the named gene across public RNA-seq samples
Resource: http://amp.pharm.mssm.edu/archs4

Genes (299):
TMEM63B, ZDHHC20, EFR3A, ESRP2, UBR5, KCTD3, TRAPPC10, STK35, USP32, FZD6, RACGAP1, MYO1B, DOCK1, HDLBP, NCOA3, RNF17, NAA50, CKAP5, CCDC47, NOP9, DLG5, CDC14B, SPIRE1, OPA1, AP1S1,
NUCKS1, RAVER2, MEX3C, ERMP1, GNA13, NUFIP2, RYK, ATP2A2, IGSF3, DAG1, KPNB1, SIPA1L1, WASL, ATG2B, PARD3, ICE1, IRS1, BLTP2, SEMA3C, OCRL, IPO5, STAU1, USP7, KIF1C, TRIP12,
URI1, SEC16A, MTFR1, ARHGAP35, SLK, DPY19L1, RABGAP1, YWHAG, RAD23B, MAPK1, MBTPS1, CTNND1, JPT2, ACACA, TM9SF3, EIF4B, UBE2Q1, ATP9A, CENPB, STRN, PPP1R8, PPP1CC, KCMF1, ACSL3, DYNC1H1,
STK24, PABPC4, GID8, TCF20, CHD8, UGGT1, ROCK2, CAPRIN1, CCNY, FKTN, RAD21, RPS6KB1, FAM91A1, XPOT, KPNA4, ERBIN, CAMSAP2, SNX12, TMEM64, MLEC, ETF1, BZW1, DYNLL2, ECPAS, CNOT1,
GALNT1, PDZD8, NR1D2, DDX21, PURB, ATXN1L, AGFG1, RALGAPB, CHML, PAFAH1B1, NFE2L1, CSE1L, PTPN11, CCNT1, CDYL, PLEKHA8, BPNT2, CLPB, PPP4R1, BRPF3, UBE3C, TEAD1, KTN1, TRIM37, ALMS1,
SPTSSB, ANAPC1, TEAD2, PPP4R2, ZNF24, ZMYND11, SPIN1, RNF187, GSR, QSER1, GTF2IP4, FAM20B, HDGF, SYNCRIP, HACD2, DMXL1, LRATD2, UNC119B, ARF3, LARP1, ZMYM4, ZNF217, CDV3, FAM199X, TEX2,
SP3, CSDE1, ZHX3, GTF3C1, TOMM70, GSK3B, MAPKAP1, UHMK1, SLC38A2, ESRP1, DAZL, DIP2B, ZDHHC7, YES1, CTNNA1, ARHGAP5, LSM14B, HUWE1, ASXL2, TASOR2, MED13L, UBE2Z, DCAF4L1, NOMO1, SLC38A1,
CARM1, PTP4A2, CCDC85C, EIF4G1, NEO1, EIF3B, PKP4, CANX, KDM1A, ZFYVE9, PANK3, FUBP3, SEC24A, APPBP2, CACNG4, SMARCD2, FBXO28, STK39, NECTIN3, MED13, GNAS, PIK3C2A, ATRN, ARFGEF2, KIF13A,
CNOT11, ITGAV, SLC30A1, ZRANB1, CCDC6, USO1, HECTD1, OSBP, ITPRID2, SACK1B, HEATR1, AIDA, PDS5A, FAM168B, TJP1, UBA2, AHCTF1, CDC42BPB, NSD1, OSGIN2, STT3B, FAT1, XPO1, MTOR, CDK2AP1,
DNAJC13, DDB1, LRPPRC, HIPK1, ZNF664, FEM1B, TLK2, MGAT5, RRAS2, FERMT2, ARFGEF1, MAL2, UBQLN1, ADIPOR2, CERS2, GRHL2, FBXO45, IPO7, RANBP2, SP1, AP2B1, AKAP1, SLC71A2, ARPP19, CDH1,
TNPO1, CMTM4, ACLY, SOCS7, APH1A, PALS1, GNG12, AKAP11, GSPT1, NUP153, WAPL, DDX4, HOOK1, SEPTIN10, ZCCHC14, HYOU1, NACC1, DHX9, MAP4K3, AKT1, NRAS, VAPB, SRSF1, PRKCI, TAOK1,
SELENOI, GPD2, MIB1, UBFD1, OTUD4, DESI2, ICMT, VANGL1, TRAF7, PTPRK, KRT80, GNB1, SACS, NCKAP1, NDC1, ARHGEF12, LMTK2, GNA12, UBP1, MAPK6, YAP1, GTF3C4, TWF1, ZFP91
